# 1D-myo-inositol hexakisphosphate biosynthesis V (from Ins(1,3,4)P3)

Organism: Homo sapiens
Source: HumanCyc, ConsensusPathDB

Genes (3):
- ITPK1 (inositol-tetrakisphosphate 1-kinase)
- IPMK (inositol polyphosphate multikinase)
- IPPK (inositol-pentakisphosphate 2-kinase)
